Organism: Homo sapiens
Source: miEAA, miRPathDB GO Molecular function mature

microRNAs (18):
- hsa-miR-15b-5p
- hsa-miR-503-5p
- hsa-miR-663a
- hsa-miR-34a-5p
- hsa-miR-29b-3p
- hsa-miR-582-5p
- hsa-miR-126-3p
- hsa-miR-199a-3p
- hsa-miR-221-3p
- hsa-miR-23b-3p
- hsa-miR-628-5p
- hsa-miR-214-3p
- hsa-miR-6732-5p
- hsa-miR-21-5p
- hsa-miR-155-5p
- hsa-miR-135a-5p
- hsa-miR-424-5p
- hsa-miR-152-3p

microRNA set: lipid kinase activity
